Myelodysplastic Syndrome with Isolated del(5q)
Homo sapiens, DisGeNET, all sources

UMLS: C1292779
Class: Neoplastic Process

Score 0.3 or more (1):
RPS14

Score below 0.1, mostly text-mined (40):
TP53, MIR145, MIR146A, SPARC, CSF1R, RARS1, CD74, EGR1, F2R, FGF1, GLRA1, IL12B, JAK2, ANXA5, ATOX1, CD14, CD34, CCR7, CSF2, CSNK1A1, EPO, MECOM, FLI1, HMMR, HTC2,
IL3, IL5, IRF1, KITLG, MSX2, MYD88, NPM1, S100A8, ATXN1, THOP1, KLF1, LARP1, SH3TC2, GFM1, LINC00273
